Organism: Sus scrofa
Source: Gene Ontology annotations
Aspect: biological process
Evidence codes: IBA biological aspect of ancestor; IEA electronic annotation

Genes annotated directly (4):
- MFSD2B (MFSD2 lysolipid transporter B, sphingolipid): involved in, IBA; IEA
- ABCA4 (ATP binding cassette subfamily A member 4): involved in, IEA; IBA
- SPNS2 (SPNS lysolipid transporter 2, sphingosine-1-phosphate): involved in, IBA; IEA
- ABCA12 (ATP binding cassette subfamily A member 12): involved in, IBA; IEA

Genes annotated directly: involved in, IEA (32):
APOE, ESYT2, VPS51, SPNS1, APOC3, ESYT3, APOL6, APOC2, APOA4, LOC102157603, FABP1, PITPNA, ABCD3, SPART, LOC106510284, APOBR, LOC100156062, NME4, SIGMAR1, PLEKHA8, APOD, PPP1R1B, APOA1, MTTP, PITPNB,
ESYT1, APOLD1, APOA2, APOB, APOA5, SLCO2A1, STARD3NL

Genes annotated directly: involved in, IBA (10):
- A0A8W4FFV6
- ABCA13 (ATP binding cassette subfamily A member 13)
- ABCA14 (ATP binding cassette subfamily A member 14)
- ABCA16 (ATP binding cassette subfamily A member 16)
- ABCA3 (ATP binding cassette subfamily A member 3)
- ABCA5 (ATP binding cassette subfamily A member 5)
- ABCA6 (ATP binding cassette subfamily A member 6)
- ABCA8 (ATP binding cassette subfamily A member 8)
- ABCA9 (ATP binding cassette subfamily A member 9)
- GM2A (ganglioside GM2 activator)

Further genes annotated to more specific terms (218):
A0A286ZPP1, A0A287AE00, A0A287B9U4, A0A5G2R3N8, A0A5G2R6H6, A0A8W4FFD2, A0A8W4FH83, ABCA1, ABCA2, ABCA7, ABCB1, ABCB11, ABCC1, ABCC11, ABCC2, ABCD1, ABCD2, ABCD4, ABCG1, ABCG4, ABCG5, ACE, ACSL1, ANO3, ANO4,
ANO5, APOH, APOM, ARF1, ARV1, ATG2A, ATG2B, ATG9A, ATG9B, ATP10A, ATP10B, ATP10D, ATP11A, ATP11B, ATP11C, ATP8A1, ATP8B1, ATP8B2, ATP8B3, ATP8B4, ATP9A, ATP9B, BDKRB2, BSP1, BSPH1,
C2CD2L, CDC50A, CDC50B, CERT1, CES1, CIDEA, CIDEB, CLN3, CLPTM1L, CPT1A, CPT1B, CPT2, CRABP2, DCTN1, DRD3, DRD4, ELSPBP1, FABP2, FABP3, FABP4, FABP5, FABP6, FABP7, GLTP, GLTPD2,
GOT2, GRAMD1B, GRAMD1C, I3LV60, INHBA, KCNQ1, LBP, LCAT, LDLR, LDLRAP1, LEP, LIPG, LOC100156421, LOC100511343, LOC100523747, LOC100621260, LOC100625134, LOC102168060, LOC145303668, MFSD2A, MSR1, NMUR2, NOS2, NPC1, NPC1L1,
NPC2, OC90, OSBP, OSBPL10, OSBPL11, OSBPL1A, OSBPL3, OSBPL5, OSBPL6, OSBPL7, OSBPL8, OSBPL9, P04416, P2RX7, PCTPA, PHETA1, PHETA2, PIP4K2A, PITPNC1, PITPNM1, PITPNM2, PLA2G10, PLA2G12A, PLA2G12B, PLA2G1B,
PLA2G2A, PLA2G2C, PLA2G2D, PLA2G2E, PLA2G2F, PLA2G3, PLA2G5, PLEKHJ1, PLPPR4, PLSCR1, PLSCR3, PLSCR4, PLSCR5, PLTP, PNPLA8, POMC, PPARD, PRELID1, PRELID2, PRELID3B, PROCA1, PSAP, RAB11A, RBP1, RBP2,
RBP4, RELCH, RFT1, RILP, RPS6KB1, SAR1B, SCARB1, SERAC1, SERINC5, SGPP1, SLC10A1, SLC10A2, SLC10A3, SLC10A4, SLC10A6, SLC22A1, SLC22A11, SLC22A2, SLC22A6, SLC22A7, SLC22A8, SLC25A20, SLC27A1, SLC27A3, SLC27A4,
SLC27A5, SLC27A6, SLC2A1, SLC51A, SLC51B, SLC5A8, SLC66A2, SLCO1C1, SLCO2B1, SLCO3A1, SLCO4A1, SOAT1, SOAT2, STAR, STARD4, STARD5, STARD7, STRA6, STX12, SURF4, TMEM41B, TMEM63B, TPCN2, TRIAP1, TRPC5,
TSKU, TSPO, TSPO2, UCP2, UCP3, VAPB, VAT1, VPS13A, VPS13C, VPS13D, VPS4A, VPS53, VPS54, WNK4, XKR4, XKR6, XKR7, XKR8

GO term: lipid transport
The directed movement of lipids into, out of or within a cell, or between cells, by means of some agent such as a transporter or pore. Lipids are compounds soluble in an organic solvent but not, or sparingly, in an aqueous solvent.
Identifier: GO:0006869
Parent terms: is a transport; part of lipid localization
Child terms with annotated genes: lipid transport involved in lipid storage (2); bile acid and bile salt transport (12); fatty acid transport (69); phospholipid transport (89); sterol transport (52); lipopolysaccharide transport (2); intracellular lipid transport (36); acylglycerol transport (2); lipid translocation (57); ceramide transport (14); glycolipid transport (6); isoprenoid transport (3); intermembrane lipid transfer (36); lipid export from cell (8); lipid import into cell (10); lipid hydroperoxide transport (1); lipid transport across blood-brain barrier (3)
